Organism: Homo sapiens
Source: Enrichr library Descartes Cell Types and Tissue 2021
Set type: marker genes of a cell type
Resource: https://descartes.brotmanbaty.org/bbi/human-gene-expression-during-development/

Genes (110):
CRYBA2, TRPM8, CARD14, LIM2, LINC00519, CRYGC, GJA8, UCHL1-DT, CCDC169, PITX3, SQOR, TMEM114, UTS2B, LSAMP, NHLRC1, DNMBP, LCN12, BIRC7, BFSP1, LINC00392, MSTO2P, CRYGS, EFCAB8, MIP, RN7SL64P,
FABP5, PITHD1, HIF1A-AS2, SMIM21, LINC00351, PALM2AKAP2, CRYGA, CALR3, CRYAA, RNF25, MYO18A, FAM182A, COL4A6, TIMELESS, Y RNA, CRMA, F12, CRYGEP, RN7SL36P, HMGN1P14, CRYBB1, HTR1E, KMO, MBOAT1, NOCT,
MED12L, HSPA6, PIP5KL1, RSPO4, LENEP, WNT7A, CHRNA2, SLC24A2, CRYGB, LGSN, SUN3, NREP-AS1, PLEKHG7, TDH, CAPRIN2, HMSD, CERK, SOX1, ME1, BFSP2-AS1, AMDHD1, PRODH2, TBC1D3P1-DHX40P1, P3H2-AS1, CRYBA4,
RNU5E-8P, CRYGD, ADRA1B, FBXL21P, SLC27A6, UPP1, LINC00901, LCTL, GRIFIN, LINC00903, PGM5P2, CPB1, RMST, LNPK, RN7SL378P, NEURL2, BFSP2, GSS, CRYBA1, CRYBB3, RPS2P32, BHMT, NAV2-AS1, RPL23AP7, SORD,
CAMK2A, CRYBB2, GJA3, ARSI, ITPRID1, RAB39A, VIT, ARSF, NXPE2, SEC14L1P1

Gene list: Lens fibre cells in Eye
